SEBOX (SEBOX homeobox)
Homo sapiens, ChEA3 tissue library, pancreas

Content: genes co-expressed with the factor in samples of this tissue

Co-expressed genes (300):
U51561.1 RP11-1017G21.3 RBPMSLP CTC-527H23.1 HMGA1P2 ARF1P2 RP11-697H9.5 RP11-74D7.1 RPL7P17 CDC42P1 RP11-201O14.1 RP11-125F14.2 CTD-2062A1.2 TYRO3P RP3-522J7.5 PRMT1P1 PDPK2P PCNX3 METTL21AP1 RPL23AP40 H3P38 PSMD10P1 NDUFB4P10 RP5-1049G16.4 RP11-439K3.4
AP004290.1 BTBD18 RP11-288K12.1 OR1E3 FRMD8 TNFRSF13C SLC25A39P1 TAS2R7 PHB1P5 NDUFA3P2 RP11-475E11.2 GABRB2 CYP2D8P PRDX2P3 RP5-1121H13.1 SDHCP3 YRDCP2 RP11-393N4.1 TNRC18 PLEC CYP2T1P TOR4A POU5F1P4 RLBP1 RP11-506H20.2
TRMT112P4 LRP5 TAS1R3 AC004022.8 KMT2D RP11-324F21.1 PDC SPTBN2 RPL31P58 RP11-613F22.6 COX6CP14 RP11-463C14.1 APOOP4 RP11-123N4.4 LMOD2 SUMO2P8 RP11-986G18.3 RP11-793H13.12 FBXL18 PSMA2P1 NLRP11 ENO1P3 FOXK1 RP11-100G15.12 HSPE1P25
RPS16P5 LDHAL6FP OR6Q1 BMP7 RP11-177N22.2 EEF1B2P7 AK3P5 RP11-443B9.1 MTRNR2L5 AC226150.3 CTD-2085J24.5 SLC52A2 ZNF587B SHMT1P1 POU2F1 GS1-531I17.2 LTBP3 CTA-313A17.5 RP5-884C9.3 ABCD1 RPL23AP34 RP11-205A8.3 VTI1BP4 RP13-39P12.2 RP11-477L16.2
RP3-389A20.5 RP11-225B17.1 ADAMTS15 POU5F1P2 KCNJ13 FBXL19 ZNF646 H3-4 MARK3P3 RP11-351O1.4 WNT7B AC108059.4 PROCA1 GGTLC5P MZT1P1 ECEL1P3 RP11-417J1.3 ESPNL FKBP6 PPAN-P2RY11 HS3ST1 DIDO1 RP11-690G19.4 RP11-1348G14.6 UBE2V2P4
TTLL13 VN1R84P RP11-967K21.2 CACYBPP3 IL17RA TMPRSS9 RP11-956A19.1 RP11-274B21.13 RP11-170L3.4 ELFN2 NOL9 SRRM1P3 AC006390.4 RP11-392O18.2 HMGB3P26 AC004893.10 SLC4A2 RP1-59B16.1 ALG12 RP11-775J23.2 RP11-588L15.1 SBF1 RP11-357G3.1 INTS1 KRT8P29
BRD1 AC005488.11 RP11-63K6.1 R3HDML RP11-550A18.1 RP11-674E16.1 MTCYBP16 RP11-411G7.2 ADM2 SAMD11P1 PARGP1 CICP18 SLCO4A1 LGR6 LRFN4 CTD-2339M3.1 ITGB4 ACP4 UNC93B1 FOXL2NB RP11-644F5.10 RP13-122B23.9 CDC42EP3P1 COX6B1P3 AHRR
RP5-979D14.1 CYP2C59P ZNF8 RP11-428P16.2 SLC35G6 SPEN NTN3 FOXL2 AC007347.1 AC019070.1 TAC4 FREY1 SLC26A1 PC PAQR6 ZBTB46 MDM4 RPEP4 RP11-640N20.5 TPST2P1 RP11-958N24.1 AMBRA1 PLA2R1 RP11-767L7.2 RP11-293A21.2
OR7E117P LINC01347 EDAR RP11-113A11.3 MTND4P31 LHX1 CELSR1 RPTOR XXBAC-B476C20.11 RP1-224A6.8 RP11-274B21.1 SNRPGP18 CH17-219N22.1 RP11-6J24.3 PCDHGA10 LSM6P2 SLC25A2 SMG1P1 RP11-648L3.1 GOLGA2P4 PRRC2CP1 SHISA2 PLCD3 IGFBP1 CA15P1
NCOR2 OTUD7B TRIOBP SSTR5 EVPL PFN1P3 RP11-8P13.1 CRIPTOP6 OR6L2P NAGPA ZNF526 RP11-451H23.1 ZNF574 HMGB1P7 ARR3 RP11-395I6.1 CHD2 PPP1R10 SRCAP CICP16 FOXL1 ZNF746 HINT2P1 PCDH7 SUPT6H
SLC68A1 RP1-261D10.1 HNRNPMP1 CLIP2 ZNF460 CHPF MTND3P23 RP11-57A19.4 OR6L1P BRAT1 BNIP3P10 SLC1A5 GGT1 RP11-359B20.1 RIN1 ALOX12P1 RP11-762B21.5 CDK13 PVRIG2P RP11-278C7.2 RP11-322D14.1 RP11-686G8.1 RP11-177A2.5 KLHL26 BNIP3P42
CYCSP2 BCAN RP11-247I13.6 DDX11 DPRXP1 AC105052.1 CIR1P2 MIX23P5 PRELID3BP4 PKD1P1 NCLN INPPL1 GTF2IP12 ADAMTSL5 ATP6V0CP1 PHF12 VCAN ASB15 DPP9 TAOK2 PLPP2 RP11-647O20.1 PCDHGB3 AGRP FCF1P7
